# (5-fluoro-2-methyl-1-(4-pyridyl)methylene-3-(N-benzyl)-indene)-acetamide hydrochloride

Organism: Homo sapiens
Source: Harmonizome dataset CTD Gene-Chemical Interactions
Set type: chemical
Association: gene-chemical associations by manual literature curation
Measurement: association by literature curation

Genes (14):
ALOX15, CASP3, CCND1, CDKN1A, CTNNB1, MAP2K4, MAPK8, PDE2A, PDE5A, PRKG1, RARB, RB1, TP53, VASP

Link: http://ctdbase.org/detail.go?type=chem&acc=C439285
